Organism: Xenopus tropicalis
Source: Alliance of Genome Resources disease annotations
Evidence codes: IEA electronic annotation

Associated genes (1):
- pex2 (peroxisomal biogenesis factor 2): implicated via orthology, IEA based on PEX2 (Hsa), Pex2 (Dme)

Disease: peroxisome biogenesis disorder 5A
A Zellweger syndrome that has material basis in homozygous mutation in the PEX2 gene on chromosome 8q21.
Identifier: DOID:0080480
Synonyms: PBD5A; Peroxisome Biogenesis Disorder 5A (Zellweger)
Parent terms: is a peroxisomal biogenesis disorder; is a Zellweger syndrome
